macular retinal edema
Danio rerio, Alliance of Genome Resources disease annotations

Fluid accumulation in the outer layer of the MACULA LUTEA that results from intraocular or systemic insults. It may develop in a diffuse pattern where the macula appears thickened or it may acquire the characteristic petaloid appearance referred to as cystoid macular edema. Although macular edema may be associated with various underlying conditions, it is most commonly seen following intraocular surgery, venous occlusive disease, DIABETIC RETINOPATHY, and posterior segment inflammatory disease. (From Survey of Ophthalmology 2004; 49(5) 470-90)

Identifier: DOID:4449
Synonyms: Central Retinal Edema, Cystoid; Irvine Gass Syndrome; macular edema; macular oedema; macular retinal oedema
Parent terms: is a macular degeneration; is a retinal edema
Evidence codes: IEA electronic annotation

Associated genes (15):
- ccl38.1 (chemokine (C-C motif) ligand 38, duplicate 1): marker via orthology, IEA based on CCL2 (Hsa)
- ccl38.6 (chemokine (C-C motif) ligand 38, duplicate 6): marker via orthology, IEA based on CCL2 (Hsa)
- clu (clusterin): marker via orthology, IEA based on CLU (Hsa)
- epoa (erythropoietin a): marker via orthology, IEA based on EPO (Hsa)
- epob (erythropoietin b): marker via orthology, IEA based on EPO (Hsa)
- fgf2 (fibroblast growth factor 2): marker via orthology, IEA based on FGF2 (Hsa)
- flt1 (fms related receptor tyrosine kinase 1): marker via orthology, IEA based on FLT1 (Hsa)
- hif1aa (hypoxia inducible factor 1 subunit alpha a): marker via orthology, IEA based on HIF1A (Hsa)
- hif1ab (hypoxia inducible factor 1 subunit alpha b): marker via orthology, IEA based on HIF1A (Hsa)
- il6 (interleukin 6 (interferon, beta 2)): marker via orthology, IEA based on IL6 (Hsa)
- kdr (kinase insert domain receptor (a type III receptor tyrosine kinase)): marker via orthology, IEA based on KDR (Hsa)
- ntd5 (ntl-dependent gene 5): marker via orthology, IEA based on APOH (Hsa)
- serpinf1 (serpin peptidase inhibitor, clade F (alpha-2 antiplasmin, pigment epithelium derived factor), member 1): implicated via orthology, IEA based on SERPINF1 (Hsa)
- vegfaa (vascular endothelial growth factor Aa): marker via orthology, IEA based on VEGFA (Hsa)
- vegfab (vascular endothelial growth factor Ab): marker via orthology, IEA based on VEGFA (Hsa)
